negative regulation of nitric oxide biosynthetic process (GO:0045019)
Rattus norvegicus, miEAA, GO Annotations mature

microRNAs (1):
- rno-miR-199a-5p
